Obsessive-Compulsive Disorder
Homo sapiens, Enrichr library PhenGenI Association 2021

Set type: genes mapped to variants associated with a trait
Resource: https://www.ncbi.nlm.nih.gov/gap/phegeni

Genes (56):
- SAFB2 (scaffold attachment factor B2)
- SH3BGRL2 (SH3 domain binding glutamate rich protein like 2)
- LOC101928135 (uncharacterized LOC101928135)
- ATP9A (ATPase phospholipid transporting 9A)
- PGAM1P1 (phosphoglycerate mutase 1 pseudogene 1)
- HACE1 (HECT domain and ankyrin repeat containing E3 ubiquitin protein ligase 1)
- LSAMP (limbic system associated membrane protein)
- MIR3194 (microRNA 3194)
- VN2R3P (vomeronasal 2 receptor 3, pseudogene)
- MARK2P15 (MARK2 pseudogene 15)
- WDR7 (WD repeat domain 7)
- B3GALT5 (beta-1,3-galactosyltransferase 5)
- SEPHS1P2 (selenophosphate synthetase 1 pseudogene 2)
- PEMT (phosphatidylethanolamine N-methyltransferase)
- LINC01122 (long independently transcribed non-coding RNA 1122)
- RNA5SP32
- DMAC1 (distal membrane arm assembly component 1)
- ACOD1 (aconitate decarboxylase 1)
- R3HDM2P2 (R3H domain containing 2 pseudogene 2)
- AKAP8P1 (A-kinase anchoring protein 8 pseudogene 1)
- FGFR3P2 (fibroblast growth factor receptor 3 pseudogene 2)
- CDH10 (cadherin 10)
- RPS26P4 (ribosomal protein S26 pseudogene 4)
- RPL18AP17 (ribosomal protein L18a pseudogene 17)
- CDC42P6 (CDC42 pseudogene 6)
- GTF3AP4 (general transcription factor IIIA pseudogene 4)
- YWHABP1 (tyrosine 3-monooxygenase/tryptophan 5-monooxygenase activation protein beta pseudogene 1)
- PPARGC1A (PPARG coactivator 1 alpha)
- CADPS (calcium dependent secretion activator)
- CAMTA1 (calmodulin binding transcription activator 1)
- MCTP2 (multiple C2 and transmembrane domain containing 2)
- LCA5 (lebercilin LCA5)
- NALF1 (NALCN channel auxiliary factor 1)
- TMEM63C (transmembrane protein 63C)
- JKAMPP1 (JNK1/MAPK8-associated membrane protein pseudogene 1)
- MSNP1 (moesin pseudogene 1)
- RPL7P44 (ribosomal protein L7 pseudogene 44)
- BORCS8 (BLOC-1 related complex subunit 8)
- BORCS8-MEF2B (BORCS8-MEF2B readthrough)
- ZYG11AP1 (zyg-11 family member A, cell cycle regulator pseudogene 1)
- SESN3 (sestrin 3)
- CYLC2 (cylicin 2)
- GEMIN8P4 (gem nuclear organelle associated protein 8 pseudogene 4)
- NPM1P10 (nucleophosmin 1 pseudogene 10)
- LRRC8D (leucine rich repeat containing 8 VRAC subunit D)
- LARGE1 (LARGE xylosyl- and glucuronyltransferase 1)
- PTPRD (protein tyrosine phosphatase receptor type D)
- LOC101927292
- OR7H2P (olfactory receptor family 7 subfamily H member 2 pseudogene)
- UNC5C (unc-5 netrin receptor C)
- HMGN2P8 (high mobility group nucleosomal binding domain 2 pseudogene 8)
- ACTBL2 (actin beta like 2)
- NECTIN1 (nectin cell adhesion molecule 1)
- GRIK2 (glutamate ionotropic receptor kainate type subunit 2)
- POU1F1 (POU class 1 homeobox 1)
- TRPC4 (transient receptor potential cation channel subfamily C member 4)
